# GOBP_HRI_MEDIATED_SIGNALING

Organism: Mus musculus
Source: MSigDB 2026.2.Mm, GO biological process

HRI-mediated signaling

Members (9):
- Oma1 (OMA1 zinc metallopeptidase)
- Atf4 (activating transcription factor 4)
- Eif2ak1 (eukaryotic translation initiation factor 2 alpha kinase 1)
- Ubr4 (ubiquitin protein ligase E3 component n-recognin 4)
- Atad3a (ATPase family, AAA domain containing 3A)
- Kcmf1 (potassium channel modulatory factor 1)
- Ddit3 (DNA-damage inducible transcript 3)
- Eif2s1 (eukaryotic translation initiation factor 2, subunit 1 alpha)
- Dele1 (DAP3 binding cell death enhancer 1)

Exact source: GO:0140468
